Kinase: ROCK2 (Rho associated coiled-coil containing protein kinase 2)
Species: Homo sapiens
Database: KEA3, STRING library
Content: functional partners from STRING

Associated proteins (1589):
A1BG-AS1, ABHD1, ABHD3, ABI1, ABI2, ABI3, ACAN, ACE, ACTA1, ACTA2, ACTB, ACTC1, ACTG1, ACTG2, ACTL6A, ACTN4, ACTR2, ACTR3, ACTR3B, ACTR3C, ACVR2A, ACVR2B, ADAM17, ADD1, ADD2,
ADD3, ADRA1D, ADRB3, AFAP1, AFDN, AFF4, AGO2, AGRN, AGT, AGTR1, AKAP13, AKT1, ALB, ALCAM, ALG1, ALG11, ALG1L1P, ALG1L2, ALG2, AMFR, AMH, AMOT, ANGPT1, ANK2, ANK3,
ANKFY1, ANKHD1, ANKRD12, ANKRD17, ANKRD26, ANKRD6, ANLN, ANXA5, APC, APC2, APOA1, APOE, APP, AR, ARAF, ARF1, ARF3, ARF4, ARF5, ARF6, ARFGEF1, ARHGAP1, ARHGAP19, ARHGAP20, ARHGAP22,
ARHGAP24, ARHGAP29, ARHGAP35, ARHGAP5, ARHGDIA, ARHGEF1, ARHGEF10, ARHGEF11, ARHGEF12, ARHGEF18, ARHGEF2, ARHGEF25, ARHGEF28, ARHGEF3, ARHGEF6, ARHGEF7, ARL1, ARL10, ARL11, ARL13B, ARL14, ARL15, ARL16, ARL17A, ARL17B,
ARL3, ARL4A, ARL4C, ARL4D, ARL5A, ARL5B, ARL5C, ARL6, ARL8A, ARL8B, ARL9, ARPC1A, ARRDC2, ARVCF, ASB7, ASPM, ATAD2B, ATM, ATP1B1, ATP6V0A1, ATP7A, ATP7B, ATR, ATRX, ATXN2,
ATXN2L, AURKA, AURKB, AURKC, AXIN1, AXIN2, AZI2, BACE1, BARD1, BARX1, BAZ1A, BAZ1B, BAZ2A, BAZ2B, BBS4, BCAR1, BCCIP, BCL2L11, BDNF, BDP1, BEX1, BEX2, BIRC6, BMAL1, BMP10,
BMP15, BMP2, BMP3, BMP4, BMP5, BMP6, BMP7, BMP8A, BMP8B, BOLA2, BOLA2B, BPTF, BRAF, BRD2, BRD3, BRD4, BRDT, BRWD1, BTBD7, BTRC, BUB1B-PAK6, CABLES1, CACNA1C, CACNB1, CACNB2,
CACNB4, CACUL1, CALB1, CALB2, CALD1, CALM1, CALM2, CALM3, CALML5, CAMK2A, CAMK2B, CAMK2D, CAMK2G, CAMKK2, CAP2, CAPN7, CASK, CASKIN2, CASP2, CASP3, CASP7, CASP8, CAV1, CBL, CBLB,
CBLC, CBX7, CCDC91, CCL2, CCM2, CCN2, CCNA2, CCNB1, CCNB2, CCND1, CCNE1, CCNG1, CD34, CD4, CD44, CDC25A, CDC25B, CDC25C, CDC34, CDC42, CDC42BPA, CDC42BPB, CDC42EP2, CDC5L, CDH1,
CDH15, CDH17, CDH2, CDH5, CDK1, CDK18, CDK2, CDK4, CDK5, CDK6, CDKN1A, CDKN1B, CDKN1C, CDKN2A, CDKN3, CEBPD, CENPE, CEP126, CEP350, CEP55, CERS1, CETN2, CFC1, CFL1, CFL2,
CGN, CGNL1, CHEK1, CHKA, CHKB, CHN1, CHN2, CHORDC1, CIB1, CIT, CITED2, CLDN5, CLIC3, CLIC4, CLIP4, CLNS1A, CLTC, CLTCL1, CNKSR1, CNN1, CNTF, CNTN1, COL11A1, COL1A1, COL24A1,
CORO1A, CORO1B, CPLANE2, CRB1, CRB2, CREB1, CREBBP, CRK, CRKL, CRP, CSF2, CSMD3, CSNK2B, CTBP2, CTNNA1, CTNNA2, CTNNB1, CTNNBIP1, CTNND1, CTNND2, CTSO, CTTN, CUL3, CUL5, CXCL12,
CXCR4, CYBB, CYTIP, DAAM1, DAAM2, DAG1, DAPK3, DBNL, DDR1, DDX52, DECR1, DEF6, DEPDC1B, DERL1, DERL2, DERL3, DGKK, DHX33, DIAPH1, DIAPH2, DIAPH3, DICER1, DIRAS1, DIRAS2, DIRAS3,
DKK1, DKK3, DLC1, DLG1, DLG2, DLG3, DLG4, DLG5, DLL1, DLL3, DLL4, DMC1, DNAJA1, DNAJB11, DNAJC27, DNAJC6, DNM1, DOCK1, DOCK3, DOCK7, DOK1, DOK2, DOK3, DOK4, DOK5,
DOK6, DOK7, DPYSL2, DROSHA, DSP, DST, DSTN, DTX1, DUSP1, DUSP12, DUSP2, DUSP22, DUSP5, DUSP6, DUSP9, DVL1, DVL2, DVL3, DYNC1H1, DYNC2H1, DYRK1A, E2F2, E2F3, E2F4, E2F6,
ECT2, ECT2L, EDN1, EDNRB, EEA1, EEF1A1, EEF2, EEF2K, EFCAB6, EFNA1, EFNA2, EFNA3, EFNA4, EFNA5, EFNB1, EFNB2, EFNB3, EGF, EGFLAM, EGFR, EIF4G1, EIF4G2, EIF4G3, ELN, ENAH,
ENG, EP300, EPB41L4B, EPHA1, EPHA10, EPHA2, EPHA4, EPHB2, EPHB6, EPM2A, EPN1, EPN2, EPN3, EPS15, ERAS, ERBB2, ERBB3, ERBB4, ERBIN, ERLEC1, ESCO1, ESCO2, ESF1, ESR1, ETNK1,
ETNK2, ETV5, EVL, EYS, EZH2, EZR, F2, F2R, F2RL2, FAIM2, FAM168B, FAM174C, FAM177B, FANCL, FANCM, FBLIM1, FBXO42, FBXW11, FGF13, FGF2, FGFR1, FGFR3, FHDC1, FHL2, FHOD1,
FHOD3, FKBP10, FKBP11, FKBP14, FKBP15, FKBP1A, FKBP1B, FKBP1C, FKBP2, FKBP3, FKBP4, FKBP5, FKBP6, FKBP7, FKBP8, FKBP9, FLNA, FLOT2, FLT1, FLT3, FLT4, FMN1, FMN2, FMNL1, FMNL2,
FMNL3, FMR1, FN1, FNIP1, FOS, FOSL1, FOXD3, FOXK1, FOXK2, FOXO1, FRAT1, FRAT2, FRMPD2, FRS2, FRS3, FRZB, FURIN, FXR1, FXR2, FZD1, FZD10, FZD2, FZD4, FZD5, FZD6,
FZD7, FZD8, FZD9, GAB1, GAK, GALNT11, GAP43, GAPDH, GART, GAS7, GATA3, GATA4, GATA5, GATA6, GCM1, GDAP1, GDF1, GDF10, GDF11, GDF15, GDF2, GDF3, GDF5, GDF6, GDF7,
GDF9, GEM, GEN1, GFAP, GGA2, GIT1, GIT2, GJB2, GLI1, GNA12, GNA13, GNAI2, GNAQ, GNG11, GNRHR, GOLGA4, GOPC, GPHN, GPN2, GPRIN3, GPX1, GRAP, GRAP2, GRAPL, GRB2,
GRIA1, GRIA2, GRID2IP, GRIP1, GRIP2, GRK1, GRK5, GRM6, GRM7, GRM8, GTF2B, GTPBP4, GUCY2F, GUK1, GYS1, GYS2, H3-7, HACE1, HCLS1, HECTD1, HECTD2, HELZ2, HES1, HES5, HEY1,
HGF, HGS, HIBCH, HIF1A, HIP1R, HIPK2, HNF4A, HOXB4, HPCA, HPCAL1, HPCAL4, HPS3, HRAS, HSP90AA1, HSP90AB1, HSP90B1, HSPA14, HSPA4, HSPBP1, HSPG2, HTR4, HTR7, HTT, HUNK, ICAM1,
ID1, IFT57, IGDCC3, IGF1, IGF1R, IGF2, IGHV3-11, IGHV3-15, IGHV3-43D, IGHV4-38-2, IGLL5, IL10, IL13, IL16, IL17A, IL31RA, IL6, IL6ST, ILK, ILKAP, INF2, INHA, INHBA, INHBB, INHBC,
INHBE, INPP5B, INPP5D, INPP5E, INPP5J, INPP5K, INPPL1, INS, INS-IGF2, INTU, IP6K1, IP6K3, IPMK, IPO7, IQGAP1, IQGAP2, IRAK1, IRF4, IRS1, IRS2, IRS4, ISL1, ITGA10, ITGA2, ITGA5,
ITGA6, ITGAV, ITGB1, ITGB1BP1, ITGB3, ITGB8, ITPKB, ITPKC, ITSN1, ITSN2, JAG1, JAG2, JAK1, JAK2, JUN, JUP, KALRN, KCNIP3, KCNMA1, KDM3A, KDM6A, KDM6B, KDR, KIAA1614, KIDINS220,
KIF11, KIF13A, KIF13B, KIF14, KIF15, KIF16B, KIF17, KIF18A, KIF18B, KIF19, KIF1A, KIF1B, KIF20A, KIF20B, KIF23, KIF25, KIF2A, KIF3A, KIF3B, KIF3C, KIF5A, KIF5B, KIF5C, KIFC1, KIFC2,
KIFC3, KIT, KLF4, KRAS, KRIT1, LAMA2, LAMB1, LATS1, LEF1, LEFTY1, LEFTY2, LFNG, LIMA1, LIMD1, LIMK1, LIMK2, LINGO1, LLGL1, LLGL2, LMNA, LNX1, LNX2, LONRF2, LPAR1, LPAR2,
LPAR3, LPP, LRGUK, LRIG1, LRIG2, LRIG3, LRIT1, LRIT3, LRPAP1, LRRC1, LRRC4, LRRC4B, LRRC7, LRRK1, LRRK2, LRRN3, LZTFL1, MACF1, MAFB, MAG, MAGEC1, MAGI3, MAML1, MAOB, MAP1A,
MAP1B, MAP2, MAP2K1, MAP2K2, MAP2K4, MAP2K5, MAP3K15, MAP3K3, MAP3K5, MAP3K6, MAP4, MAP4K4, MAPK1, MAPK10, MAPK11, MAPK12, MAPK13, MAPK14, MAPK15, MAPK3, MAPK4, MAPK6, MAPK7, MAPK8, MAPK8IP3,
MAPKAPK5, MARCKS, MARK3, MBOAT2, MBP, MC5R, MCF2, MCL1, MCM4, MCM5, MCM7, MCM8, MDK, MED15, MEF2A, MEF2C, MEF2D, MEIS1, MELK, MESP2, MFNG, MIB1, MIB2, MKI67, MKKS,
MMP14, MMP2, MMP9, MNMIP1, MPDZ, MPP7, MPRIP, MRAP, MRAS, MRC1, MRPL16, MRTFB, MSN, MSTN, MTA2, MTOR, MYC, MYD88, MYH1, MYH10, MYH11, MYH14, MYH3, MYH4, MYH6,
MYH7, MYH7B, MYH8, MYH9, MYL1, MYL10, MYL11, MYL12A, MYL12B, MYL2, MYL3, MYL4, MYL5, MYL6, MYL6B, MYL7, MYL9, MYLK, MYLK3, MYO16, MYO5C, MYO9A, MYO9B, MYOCD, MYOM2,
MYRIP, MYSM1, NAA25, NAIP, NANOG, NBR1, NCK1, NCK2, NCKAP1, NCOA3, NDUFA8, NEDD9, NES, NET1, NF1, NF2, NFKB1, NFKBIA, NGEF, NGF, NHERF1, NHERF2, NHERF4, NIM1K, NIN,
NIPBL, NKD1, NKX2-5, NME7, NME8, NODAL, NOP53, NOS1, NOS3, NOTCH1, NOTCH2, NOTCH2NLA, NOTCH3, NOTCH4, NOX4, NPM1, NR1I2, NR1I3, NR3C1, NRARP, NRAS, NTF3, NTF4, NTNG1, NTNG2,
NTRK2, NUCLEOLIN, NUDC, NUMB, NUMBL, NUP160, NUP188, OCLN, OCRL, OMA1, OMG, OS9, OSTF1, OTP, PAG1, PAIP1, PAK1, PAK2, PAK3, PAK4, PAK5, PALS1, PARD3, PARD3B, PARD6A,
PARD6B, PARD6G, PARK7, PASK, PATJ, PBRM1, PCDHA2, PCDHGC3, PCM1, PDCD10, PDCD4, PDE2A, PDE4B, PDE5A, PDGFRB, PDHX, PDLIM5, PDP1, PDP2, PDPK1, PDS5A, PDS5B, PDX1, PDZD11, PDZD2,
PDZD7, PDZK1, PECAM1, PELI1, PELI2, PELI3, PEX6, PEX7, PFN1, PFN2, PFN4, PGRMC2, PHLPP2, PI3, PI4K2B, PI4KA, PI4KB, PIDD1, PIGA, PIK3C2A, PIK3C2B, PIK3C2G, PIK3C3, PIK3CA, PIK3CB,
PIK3CD, PIK3CG, PIK3R1, PIK3R2, PIK3R3, PIKFYVE, PIM1, PIM2, PIM3, PIP4K2A, PIP4K2B, PIP4K2C, PIP5K1A, PIP5K1B, PIP5K1C, PITX2, PKLR, PKM, PKN1, PKN2, PKN3, PKP4, PLA2G4A, PLAG1, PLAGL2,
PLAU, PLAUR, PLCB1, PLCB2, PLCB3, PLCB4, PLCD1, PLCD3, PLCD4, PLCE1, PLCG1, PLCG2, PLCH1, PLCH2, PLCL1, PLCL2, PLCZ1, PLEC, PLEK, PLEKHG5, PLEKHG6, PLG, PLK1, PLS3, PLXNA2,
PLXNB1, PLXNB2, PNISR, POFUT1, POLR1C, POMC, PORCN, POTEE, POTEF, POTEI, POTEJ, POU3F2, POU5F1, PP2D1, PPARG, PPEF1, PPEF2, PPIG, PPM1A, PPM1B, PPM1D, PPM1E, PPM1F, PPM1G, PPM1K,
PPM1L, PPM1N, PPP1CA, PPP1CB, PPP1CC, PPP1R12A, PPP1R12B, PPP1R12C, PPP1R13B, PPP1R14A, PPP1R14B, PPP1R16A, PPP1R16B, PPP1R27, PPP2CA, PPP2CB, PPP2R2C, PPP2R3C, PPP2R5A, PPP2R5B, PPP2R5C, PPP2R5D, PPP2R5E, PPP3CA, PPP3CB,
PPP3CC, PPP3R1, PPP4C, PPP4R3A, PPP5C, PPP5D1P, PPP6C, PPP6R1, PPTC7, PRDM10, PRICKLE1, PRICKLE2, PRICKLE3, PRKAA1, PRKAA2, PRKAB1, PRKAB2, PRKCA, PRKCZ, PRKDC, PRMT6, PSEN1, PSEN2, PSMB2, PSMD1,
PTEN, PTGS2, PTK2, PTK2B, PTK7, PTP4A1, PTPN1, PTPN11, PTPN12, PTPN13, PTPN14, PTPN18, PTPN2, PTPN20, PTPN21, PTPN22, PTPN23, PTPN3, PTPN4, PTPN5, PTPN6, PTPN7, PTPN9, PTPRA, PTPRB,
PTPRC, PTPRD, PTPRE, PTPRF, PTPRG, PTPRH, PTPRJ, PTPRK, PTPRM, PTPRN, PTPRN2, PTPRO, PTPRQ, PTPRR, PTPRS, PTPRT, PTPRU, PTPRZ1, PTS, PXN, RAB10, RAB11A, RAB11B, RAB12, RAB14,
RAB25, RAB29, RAB2A, RAB2B, RAB39A, RAB39B, RAB42, RAB4A, RAB4B, RAB5A, RAB7A, RABEPK, RABGAP1, RABGEF1, RABL2A, RABL2B, RAC1, RAC2, RAC3, RACGAP1, RACK1, RAD51, RAD51B, RAD51C, RAD51D,
RAF1, RAI14, RALA, RALB, RANBP10, RANBP9, RAP1A, RAP1B, RAP2A, RAP2B, RAP2C, RAPGEF1, RAPGEF3, RAPGEF5, RAPGEF6, RASA1, RASA2, RASD1, RASD2, RASGRP2, RASIP1, RASL10A, RASL10B, RASL11A, RASL11B,
RASL12, RBAK, RBBP8, RBM18, RBP1, RBPJ, RDX, REL, RELA, REM1, REM2, REN, RERG, RERGL, RESP18, RFNG, RGS1, RGS10, RGS11, RGS12, RGS13, RGS14, RGS16, RGS17, RGS18,
RGS19, RGS2, RGS20, RGS21, RGS3, RGS4, RGS5, RGS6, RGS7, RGS8, RGS9, RHBDL3, RHEB, RHEBL1, RHO, RHOA, RHOB, RHOBTB1, RHOBTB2, RHOBTB3, RHOC, RHOD, RHOF, RHOG, RHOH,
RHOJ, RHOQ, RHOT1, RHOT2, RHOU, RHOV, RHPN1, RICTOR, RIT1, RIT2, RND1, RND2, RND3, RNF14, ROBO1, ROCK1, RPL10, RPL10L, RPS3A, RPS6KA3, RPS6KA5, RPS6KB1, RPS6KB2, RRAD, RRAS,
RRAS2, RSPO3, RTKN, RTN4, RTN4R, RTN4RL1, RTN4RL2, RUNX2, RXFP1, RXFP2, S1PR1, S1PR2, S1PR3, S1PR4, SAMD5, SAMSN1, SASH1, SASH3, SCARA5, SCRIB, SEC23A, SEMA3A, SEMA3B, SEMA4A, SEMA4B,
SEMA4D, SEMA5A, SEMA6A, SEMA6C, SEPTIN2, SEPTIN7, SEPTIN9, SERPINE1, SFN, SFRP4, SGK1, SGK3, SH2D1A, SH2D1B, SH3GL2, SH3RF1, SHANK1, SHANK2, SHB, SHC1, SHC2, SHC3, SHC4, SHH, SHMT1,
SHROOM2, SHROOM3, SIL1, SIRT1, SIRT2, SKP1, SLC11A1, SLC11A2, SLC25A16, SLC2A1, SLC2A4, SLC2A9, SLC5A3, SLC6A4, SLC9A1, SLC9A3, SLK, SMAD1, SMAD2, SMAD3, SMAD4, SMAD5, SMAD7, SMARCA2, SMARCC1,
SMARCC2, SMC4, SMG1, SMTNL1, SMTNL2, SMURF1, SNAI1, SNAI2, SNAP25, SNCA, SNRPB, SNU13, SNX13, SNX17, SOCS2, SORL1, SOS1, SOS2, SOX2, SOX9, SP7, SPAG9, SPEG, SPHK1, SPOPL,
SPP1, SPRY2, SPRYD3, SPTBN1, SPTBN5, SRC, SRF, SRGAP1, SRPK1, SRPK2, SRPK3, SRRM1, SSH1, SSH2, SSH3, STARD13, STAT1, STAT3, STAT5A, STAT5B, STAT6, STAU1, STEAP4, STK11, STK25,
STK40, STMN1, STRN, SUN2, SUZ12, SWAP70, SYK, SYNE2, SYNJ1, SYNJ2, SYNJ2BP, SYNPO2, SYT1, TAB1, TAB2, TAF7, TAF7L, TAGAP, TAGLN, TAMALIN, TAOK1, TBKBP1, TBL1X, TBL1XR1, TBXA2R,
TCF20, TCF7L2, TGFB1, TGFB1I1, TGFB2, TGFB3, TGFBR1, TGFBR2, TGM2, TGOLN2, THBS1, THOC1, TIAM1, TIAM2, TIMELESS, TJP1, TJP2, TJP3, TLR2, TLR4, TMEM198, TMTC3, TNF, TNFAIP1, TNFRSF19,
TNK2, TNKS2, TNNT1, TNNT2, TNNT3, TNS1, TNS2, TNS3, TONSL, TP53, TP53BP2, TP53RK, TPTE, TPTE2, TRAF7, TRAP1, TRH, TRIB1, TRIB2, TRIB3, TRIM23, TRIM24, TRIO, TRPC6, TRPS1,
TRRAP, TSC2, TSC22D1, TSSK1B, TSSK2, TSSK3, TSSK4, TSSK6, TTC3, TTN, TUBD1, TUBG1, TUBG2, TWIST1, UACA, UAP1, UAP1L1, UBE2A, UBE2B, UBE2C, UBE2D1, UBE2D2, UBE2D3, UBE2D4, UBE2E1,
UBE2E2, UBE2E3, UBE2G1, UBE2I, UBE2J1, UBE2K, UBE2L3, UBE2L6, UBE2N, UBE2O, UBE2R2, UBE2S, UBE2T, UBE2U, UBE2W, UBE2Z, UBLCP1, UBR1, UBR2, UBR4, UBXN7, UCK1, UCK2, UCKL1, UGP2,
UPK2, UPP1, USH1C, USP14, USP32, VAMP1, VANGL1, VANGL2, VASP, VAV1, VAV2, VAV3, VCAM1, VCL, VCP, VEGFA, VIM, VPREB1, VPS35, VWF, WAS, WASF1, WASF2, WASF3, WASHC5,
WASL, WDR38, WDR64, WFDC1, WHRN, WNT1, WNT11, WNT2, WNT2B, WNT3A, WNT4, WNT5A, WNT6, WNT9A, WNT9B, WTIP, WWTR1, XIAP, XRCC3, YAP1, YWHAB, YWHAE, YWHAG, YWHAH, YWHAQ,
YWHAZ, ZBTB22, ZBTB33, ZBTB7A, ZEB1, ZEB2, ZFYVE1, ZFYVE19, ZIC3, ZNF292, ZNF622, ZNF654, ZW10, ZYX
